protein catabolic process in the vacuole
Homo sapiens, Harmonizome dataset GO Biological Process Annotations 2025

The chemical reactions and pathways resulting in the breakdown of a protein in the vacuole, usually by the action of vacuolar proteases. (Gene Ontology, GO_0007039)

Link: http://amigo.geneontology.org/amigo/term/GO:0007039
Set type: biological process
Association: gene-biological process associations from curated gene annotations
Measurement: association by literature curation

Genes (9):
CLN3, CPA2, CST7, CTSH, LAMP2, TCIRG1, VMA12, VMA22, VPS13A
